cellular response to growth factor stimulus
Gallus gallus, Gene Ontology annotations

Any process that results in a change in state or activity of a cell (in terms of movement, secretion, enzyme production, gene expression, etc.) as a result of a growth factor stimulus.

Identifier: GO:0071363
Parent terms: is a response to growth factor; is a cellular response to endogenous stimulus
Child terms with annotated genes: cellular response to hepatocyte growth factor stimulus (6); cellular response to vascular endothelial growth factor stimulus (28); cellular response to platelet-derived growth factor stimulus (7); neurotrophin signaling pathway (9); cellular response to fibroblast growth factor stimulus (42); cellular response to epidermal growth factor stimulus (19); cellular response to transforming growth factor beta stimulus (59); cellular response to BMP stimulus (49); cellular response to nerve growth factor stimulus (10)
Aspect: biological process
Evidence codes: IBA biological aspect of ancestor; IEA electronic annotation; IMP mutant phenotype; ISS sequence or structural similarity

Genes annotated directly (2):
- ANKRD1 (ankyrin repeat domain 1): involved in, IMP (occurs in skeletal muscle myoblast) PMID:24644428
- BMPR1B (bone morphogenetic protein receptor type 1B): involved in, IBA; IEA; ISS

Genes annotated directly: involved in, IEA (16):
A0A8V0YHD2 APPL1 APPL2 CPNE3 CTNNB1 DUSP22 ERBB2 HTRA2 NOS1 PDGFRB RACK1 RPS6KB1 SHC1 SLC4A7 TWF2 URI1

Genes annotated directly: involved in, IBA (12):
A0A8V0ZRX3, ACVR1B, ACVR1C, ACVR2A, ACVR2B, ACVRL1, ATVR1, BMPR1A, BMPR2, SPHK1, TGFBR2, TGFBR2L

Further genes annotated to more specific terms (183):
CORO1B, BDNF, CHRD, BCAR1, MED1, MSTN, BMP4, BLOC1S6, MEF2C, FLRT3, DLX5, PDE8A, NUS1, MYO1C, SCUBE2, TGFB3, FGF6, PTPN12, FOS, NTRK1, NOTCH1, SPRY2, GDF6, PDCD4, WFIKKN1,
SMAD2, EEF1A1, SIRT1, LOC101751669, FGF8, GDF11, FGF20, KDR, RAB14, SMAD3, SMAD4, A0A8V0XH48, SEMA6A, GAREM1, HIVEP1, FLT1, RGCC, NRP2, FLRT2, FGFR2, NTRK2, EGFR, HSPB1, FLT4, FLRT1,
PIK3CD, SRC, ACAP2, INPP5K, WWOX, CHURC1, FGFRL1, NLK, DDX5, BMP10, WNT1, HGF, CLDN5, NFKBIZ, SFRP1, ZPR1, ZFP36L2, VEGFA, SCUBE1, DSTYK, NFIA, TBX2, ADAM9, TRIM71, ADAMTS12,
ZFYVE27, TGFBR1, ITGB5, ZMIZ1, MAPKAPK2, PXN, FGF3, BMP2, EGR3, TGFB2, ADAMTS7, NR3C1, DAB2, MTSS1L, SMAD6, SOSTDC1, FGF19, JUN, KIDINS220, LEFTY1, CCN3, STAT3, SHCBP1, NR4A1, NRP1,
ITGB1BP1, FGFR1, MSX1, VIL1, GDF2, STMN2, ANXA1, SLC39A5, DAB2IP, BMP7, SMAD9, BMP8A, LOC769000, SHOC2, ZFYVE9, PLCG1, CIB1, NOG, GDF5, SOX9, SOX6, FGFR3, PTPRK, CDH5, FERMT2,
CRKL, HEYL, SOX5, FGF22, GCNT2, FGFR4, PDCD5, PGF, FGF16, MAPK14, HAP1, A0A8V0YHH6, WFIKKN2, HYAL2, ERN1, PDE3A, SMAD5, KL, COL1A2, BMP6, BAG4, NTRK3, FGF2, SYAP1, NGF,
HAS2, FRS3, GAS1, PRKD1, RGMA, VEGFRKDRL, TGFB1, ZYX, FGF4, WNT2, SCX, FGF9, FSHB, FAM83G, BMP5, DUSP3, DLL4, VEGFC, HYAL1, MAP3K7, TLR4, ATF2, FGF10, FRS2, LOC121108244,
WNT3A, PTPN11, SMAD10, SCUBE3, CEP57, FGF23, FGF1, LGMN
